# Increased Mean Corpuscular Volume MP:0002590

Organism: Mus musculus
Source: Enrichr library MGI Mammalian Phenotype Level 4 2024
Set type: genes associated with a phenotype
Resource: http://www.informatics.jax.org/

Genes (245):
Osm, Padi4, Ackr5, Btg2, Usp38, Rasa3, Kitl, Aspa, Son, Acbd3, Foxo1, Agtrap, Pde10a, Kcne1, Irf8, Thsd1, Dock9, Prkdc, Klk5, Aldh3a2, Cmpk2, Brip1, Id3, Pigc, Slc40a1,
Fanca, Bmp7, Appl2, Atp11c, Clstn1, Atp6v1c1, Htr1f, Atrn, Med10, Pnpt1, Spi1, Iqcj, Tmcc2, Enam, Dcaf10, Csnk1g2, Nhlh2, Nexmif, Kcnn4, Ing2, Tst, Acsf2, Tbc1d4, Selenbp1, Sacs,
Gnpda2, Tfr2, Rhou, Pdgfb, Esyt3, Polg, Trappc2l, Foxo3, Slc29a1, Btg1, Hnrnph1, Ccnd2, Syt17, Clec10a, Pa2g4, Cdk5rap2, Rcor3, Arpc4, Eif2ak1, Gipc3, Slc7a5, Lclat1, Dkk3, Kcnc1, Nae1,
Fbxl20, Uck2, Timp3, Areg, Olah, Smap1, Chsy1, Itch, Gatad2b, Ctsa, Snx3, Cav1, Sesn1, Ppp2r5c, Mgst3, Zfp804a, Spta1, Dym, Ckb, Ubxn1, Nmnat1, Zbtb43, Dact2, Ccnt1, Duox2,
Scg5, Csnk1g1, Ranbp10, Smarcd2, Kif20a, Hk1, Tnks, Tpi1, Lepr, Fbxo7, Bnip3l, Gjb3, Ypel3, Wrnip1, Kdm3b, Klf13, Adamts18, Msn, Rps7, Vezt, Ulk1, Rab2a, Knstrn, Klhl2, Ppp6c,
Fgf11, Prpf40a, Sap30, Kcnb1, Mki67, Cdk6, Dbnl, Foxp3, Cdk4, Epb41l5, Myo1c, Itgb3, Fam53b, Baat, Usp32, Eps15l1, Strbp, Ddc, C1ORF21, Rpa1, Btrc, Slc4a1, Zc3h12a, Thoc1, Epc1,
Chn1, Slc44a5, Trrap, Rab3ip, Ppia, Rnf25, Prkg1, Pcsk2, Gas7, Ampd3, Mmaa, Serpina5, Relch, Kctd9, Adcy1, Lmo2, Snai2, Sf3b1, Bmp6, Kcnk13, Cidec, Phf20l1, Rhobtb3, Rft1, Itga8,
Dpp8, Trpc2, Pfdn6, STRA6LP, Atp5mk, Myo6, Nptn, Gpi1, Bscl2, Mysm1, Klf16, Tex2, Bbs5, Lyst, Pak2, Rai14, Gcgr, Trf, Plekha1, SLFN12, D130043K22Rik, Rnf180, P3h3, Pklr, Cpe,
Nacc1, Tfap4, Xbp1, Gp1bb, Cblif, Lcn2, Crlf2, Rad18, Csnk2a2, Exoc6, THUMPD3-AS1, Npm1, Smarcc2, Gdf2, Dtx3l, Kit, Satb2, Mgat2, Alkbh8, Sox13, Ddx6, Gprc5c, Trim10, Zfand6, Ldha,
Sox21, Irag1, Stxbp1, Ube2e2, Mgat4b, Dnai4, Vkorc1l1, Rgs4, Firrm, Mcl1, Oaz2, Afmid, Nipsnap1, Ube2i, Elmod1, Top2a, Bicral, Rnf43, Anapc13, Ldlr
